sodium azide
Homo sapiens, DSigDB

Evidence: ChEMBL activity

Targets (1):
- ALDH1A1 (aldehyde dehydrogenase 1 family member A1): Potency 17782.8 nM
